Gene set: positive regulation of cytokine production
Species: Homo sapiens
Database: Harmonizome dataset GO Biological Process Annotations
Description: Any process that activates or increases the frequency, rate or extent of production of a cytokine. (Gene Ontology, GO_0001819)
Link: http://amigo.geneontology.org/amigo/term/GO:0001819
Set type: biological process
Association: gene-biological process associations from curated gene annotations
Measurement: association by literature curation

Genes (336):
CLU, RIPK1, HYAL2, IL17A, BCL3, FFAR2, PRKCQ, P2RX7, SMAD3, IL23A, CD274, SERPINB7, TNFSF4, TRIM56, PDE4B, RIPK3, IL12RB1, DHX9, TBK1, CD74, ARHGEF2, NFKBIB, CD28, CTNNB1, POLR2H,
IL36R, STAT5B, ANKRD42, DHX36, HLA-E, C3AR1, SCAMP5, TLR9, RARA, TNFRSF1A, UBB, SOD1, AGPAT2, NFATC4, UBC, IKBKG, TLR8, FGR, IL33R, IL15, AKIRIN2, LEP, IL21, CD36, NLRP4,
BRCA1, NOD2, PARK7, ALOX15B, CCR7, APOA2, PYDC1, RELA, ARNT, CD80, ATP6AP2, IL1B, MYD88, ARFGEF2, SYK, RORA, RGCC, FFAR3, PRKD2, RPS27A, MALT1, CRTAM, TRIM21, SLC11A1, TLR5,
NODAL, IKBKB, FLT4, CARMIL2, NFKBIA, INS, CCL19, NLRP1, CCM2L, CLEC9A, TNFSF15, ADAM8, TLR6, NLRP2, CCBE1, CADM1, STING1, ABL1, IL17B, TRIM32, POLR3H, PTGER4, IL23R, HHLA2, TUSC2,
GPRC5B, EIF2AK3, POLR1D, FCER1A, XCL1, IL4, EREG, UBA52, CSF1R, SULF1, XRCC5, IL27RA, EBI3, SRC, TICAM1, GLMN, IRF8, ZFPM1, TREX1, C3, TIGIT, MAPK13, NFAM1, WNT5A, CLEC5A,
POLR3GL, MAP3K7, NFKB1, IL36B, ELANE, TBC1D23, CEBPB, IFNG, PF4, POLR2K, TNFRSF14, IL12RB2, SASH3, SERPINF2, RAB7B, IL17RC, ADCYAP1, SERPINE1, STAT6, FCN1, LSM14A, NLRP3, TLR4, MAPK9, IL12A,
CD40LG, POLR2F, CASP1, CRCP, TIRAP, GDF2, MRE11, IL2, POLR3F, DTX4, EIF2AK2, MIF, IL10, IL20RB, TRIM15, CCL3, HIF1A, TRAF2, IL33, CD276, LRRFIP1, IRF7, THBS1, POLR2L, HPSE,
TWIST1, CD46, PRKCZ, IL18R1, CASP5, IL6ST, LURAP1, CD83, CLEC4E, BCL10, FADD, CARD9, LTB, IL17F, ATF4, F2R, NLRP12, AFAP1L2, HTR2B, TRAF6, ZP3, TUT4, NOD1, FZD5, POLR3C,
RUNX1, IRF1, TLR2, IL9, IL36A, IL12B, PDE4D, EPX, ADRA2A, F2RL1, TXK, TRIM16, IRF3, NFKB2, HMOX1, HILPDA, FCER1G, NOX1, DDX41, PYCARD, DDIT3, CCL20, POLR2E, IL36G, CD4,
PLCB1, TGFB1, ADIPOQ, AGPAT1, CSF2, PRKDC, LBP, ISL1, PTGS2, AZU1, EP300, CEBPG, XRCC6, ZNF580, UCN, PAEP, IFNAR1, IL27, IFNL1, ABL2, CD34, ADAM17, CD40, RIGI, HEG1,
TMIGD2, CCR2, DRD2, XBP1, CARD8, CHIA, SULF2, IRF5, DDX3X, CYP1B1, POLR3D, AGTR2, CHUK, SPON2, CD2, TNF, REL, MAVS, RNF135, POLR3G, POLR3A, FOXP3, IFIH1, CX3CL1, IL18,
ADORA2B, RSAD2, ZBP1, HLA-G, PIK3R1, CGAS, HLA-DPA1, IL17RA, CREBBP, IL6, IFI16, PRG3, WNT11, NLRP10, JAK2, DHX58, TEK, STAT5A, C1QTNF3, POLR1C, TLR1, POLR3K, ATF2, LTA, IL4R,
IL17C, HSPD1, TNFRSF13C, SAA1, HSPB1, CD86, POLR3B, IDO1, IL26, AIM2, CCL2, TLR7, IL6R, IL13, TNFSF9, CD14, CARD11, GATA3, GATA4, PRG2, PELI1, TLR3, PANX1, CD3E, CD58,
TMF1, RIPK2, VTCN1, SEMA7A, C5, AGT, IRF4, TNFRSF8, HLA-DPB1, IL1A, CLEC6A
